Set: Cleft palate short stature vertebral anomalies
Species: Homo sapiens
Database: Enrichr library Rare Diseases AutoRIF Gene Lists
Set type: genes associated with a disease
Resource: https://amp.pharm.mssm.edu/geneshot/

Genes (14):
- DVL1 (dishevelled segment polarity protein 1)
- ROR2 (ROR family WNT receptor 2)
- C2 (complement C2)
- NOG (noggin)
- SCT (secretin)
- DVL3 (dishevelled segment polarity protein 3)
- PTPN11 (protein tyrosine phosphatase non-receptor type 11)
- SOX9 (SRY-box transcription factor 9)
- C7 (complement C7)
- WNT5A (Wnt family member 5A)
- TWIST1 (twist family bHLH transcription factor 1)
- COL2A1 (collagen type II alpha 1 chain)
- FLNB (filamin B)
- HP (haptoglobin)
